# hippocampal mossy fiber to CA3 synapse

Organism: Sus scrofa
Source: Gene Ontology annotations
Aspect: cellular component
Evidence codes: IEA electronic annotation

One of the giant synapses that form between the mossy fiber axons of dentate gyrus granule cells and the large complex spines of CA3 pyramidal cells. It consists of a giant bouton known as the mossy fiber expansion, synapsed to the complex, multiheaded spine (thorny excresence) of a CA3 pyramidal cell.

Genes annotated directly: is active in, IEA (18):
- ADCY1 (adenylate cyclase 1)
- AKAP7 (A-kinase anchoring protein 7)
- BACE1 (beta-secretase 1)
- C1QL2 (complement C1q like 2)
- C1QL3 (complement C1q like 3)
- CACNG2 (calcium voltage-gated channel auxiliary subunit gamma 2)
- CAPZB (capping actin protein of muscle Z-line subunit beta)
- EPHB2 (EPH receptor B2)
- GPER1 (G protein-coupled estrogen receptor 1)
- GRIK2 (glutamate ionotropic receptor kainate type subunit 2)
- GRIK5 (glutamate ionotropic receptor kainate type subunit 5)
- LNX1 (ligand of numb-protein X 1)
- P2RX3 (purinergic receptor P2X 3)
- PDYN (prodynorphin)
- PRKAR1B (protein kinase cAMP-dependent type I regulatory subunit beta)
- SYT12 (synaptotagmin 12)
- SYT9 (synaptotagmin 9)
- YWHAZ (tyrosine 3-monooxygenase/tryptophan 5-monooxygenase activation protein zeta)

Identifier: GO:0098686
Parent terms: is a neuron to neuron synapse
